SNX29 (Homo sapiens): relations recorded in curated interaction databases

SNX29 interacts with ANKFY1 (BioGRID) [PMID 34079125]; AP2B1 (BioGRID) [PMID 34079125]; AP2M1 (IntAct/BioGRID) [PMID 26186194, 28514442, 33961781]; ATG16L1 (BioGRID) [PMID 37689310]; ATG9A (BioGRID) [PMID 34369648]; BBS1 (BioGRID) [PMID 33961781]; CAV1 (BioGRID) [PMID 34079125]; CDC37 (BioGRID) [PMID 33961781]; DCAF5 (BioGRID) [PMID 33961781]; DISC1 (BioGRID) [PMID 33961781]; EGFR (BioGRID) [PMID 28065597]; GAPDHS (BioGRID) [PMID 33961781]; GSK3A (BioGRID) [PMID 36779422]; GSK3B (BioGRID) [PMID 36779422]; HNRNPL (BioGRID) [PMID 28611215]; HSPA12B (BioGRID) [PMID 33957083]; IFITM3 (BioGRID) [PMID 34709727]; KXD1 (BioGRID) [PMID 33961781]; LAMP2 (BioGRID) [PMID 34079125]; LAMP3 (BioGRID) [PMID 34079125]; LAMTOR1 (BioGRID) [PMID 34079125]; MAGOH (IntAct/BioGRID) [PMID 26496610]; METAP2 (BioGRID) [PMID 33961781]; NAA40 (BioGRID) [PMID 33916271]; NMU (BioGRID) [PMID 33961781].
SNX29 interacts with OBSL1 (BioGRID) [PMID 31343991]; PDIA4 (BioGRID) [PMID 33961781]; RAB35 (BioGRID) [PMID 34079125]; RAB4A (BioGRID) [PMID 34079125, 37232246]; RAB5A (BioGRID) [PMID 34079125]; RAB7A (BioGRID) [PMID 34432599]; RAB9A (IntAct/BioGRID) [PMID 29568061, 34079125]; RAC2 (BioGRID) [PMID 31871319]; RHOB (BioGRID) [PMID 34079125]; SEPSECS (BioGRID) [PMID 33961781]; STX7 (BioGRID) [PMID 34079125]; TFPT (BioGRID) [PMID 33961781]; TGOLN2 (IntAct/BioGRID) [PMID 29568061]; TRAF1 (IntAct/BioGRID) [PMID 28514442, 33961781]; VIRMA (BioGRID) [PMID 29507755]; VPS33B (BioGRID) [PMID 29778605]; ZFYVE16 (BioGRID) [PMID 34761192].